PYRIDOSTIGMINE BROMIDE
Homo sapiens, DSigDB

Evidence: PubChem bioassay activity

Targets (4):
- DNMT1 (DNA methyltransferase 1)
- ESR1 (estrogen receptor 1): Potency 26.6032 uM
- NR3C1 (nuclear receptor subfamily 3 group C member 1)
- AR (androgen receptor): Potency 29.8493 uM
